Organism: Rattus norvegicus
Source: miEAA, GO Annotations indirect mature

microRNAs (1):
- rno-miR-125b-5p

microRNA set: 25-hydroxycholecalciferol-24-hydroxylase activity (GO:0008403)
